AZI2 (Homo sapiens): relations recorded in MSigDB transcription factor motif sets

AZI2 has its expression controlled by ELK1; ETS1; FOXJ1; FOXO1; FOXO4; GABPB1; IRF7; MECOM; MIF; NR1H3; RUNX1; STAT5A; STAT5B; VDR.